Organism: Homo sapiens
Source: GenCC gene-disease validity submissions

Genes (1):
- MB (myoglobin): strong (autosomal dominant, Labcorp Genetics (formerly Invitae)) PMID:30918256; strong (autosomal dominant, PanelApp Australia) PMID:30918256 PMID:35527200

Disease: myopathy, sarcoplasmic body
Identifier: MONDO:0859530
